KIAA1715
Homo sapiens, Enrichr library BioPlex 2017

Set type: proteins that physically interact with the named protein or belong to its complex
Resource: http://bioplex.hms.harvard.edu/

Genes (22):
- VIPR2 (vasoactive intestinal peptide receptor 2)
- TPRA1 (transmembrane protein adipocyte associated 1)
- RANBP6 (RAN binding protein 6)
- SLC5A8 (solute carrier family 5 member 8)
- SLC39A4 (solute carrier family 39 member 4)
- TACR1 (tachykinin receptor 1)
- CNGA3 (cyclic nucleotide gated channel subunit alpha 3)
- CHRNA9 (cholinergic receptor nicotinic alpha 9 subunit)
- SLC51A (solute carrier family 51 member A)
- SLC7A1 (solute carrier family 7 member 1)
- VAC14 (VAC14 component of PIKFYVE complex)
- SLC34A2 (solute carrier family 34 member 2)
- SYNPR (synaptoporin)
- IPPK (inositol-pentakisphosphate 2-kinase)
- ZDHHC11 (zDHHC palmitoyltransferase 11)
- CD1B (CD1b molecule)
- SPRING1 (SREBF pathway regulator in golgi 1)
- LPAR1 (lysophosphatidic acid receptor 1)
- TMED3 (transmembrane p24 trafficking protein 3)
- LYPD3 (LY6/PLAUR domain containing 3)
- ATP1B3 (ATPase Na+/K+ transporting subunit beta 3)
- EDA (ectodysplasin A)
